microRNA set: establishment of epithelial cell polarity (GO:0090162)
Species: Mus musculus
Database: miEAA, GO Annotations indirect mature

microRNAs (54):
- mmu-miR-1197-3p
- mmu-miR-124-3p
- mmu-miR-1264-3p
- mmu-miR-126a-5p
- mmu-miR-136-5p
- mmu-miR-146a-5p
- mmu-miR-17-5p
- mmu-miR-181a-5p
- mmu-miR-186-5p
- mmu-miR-1912-3p
- mmu-miR-1954
- mmu-miR-19b-3p
- mmu-miR-1a-3p
- mmu-miR-200a-3p
- mmu-miR-200b-3p
- mmu-miR-206-3p
- mmu-miR-210-3p
- mmu-miR-219a-5p
- mmu-miR-222-3p
- mmu-miR-223-3p
- mmu-miR-23b-3p
- mmu-miR-26a-5p
- mmu-miR-301b-3p
- mmu-miR-3093-5p
- mmu-miR-324-3p
- mmu-miR-329-3p
- mmu-miR-340-5p
- mmu-miR-344d-3p
- mmu-miR-344e-3p
- mmu-miR-34b-5p
- mmu-miR-362-3p
- mmu-miR-410-3p
- mmu-miR-425-5p
- mmu-miR-451a
- mmu-miR-466b-5p
- mmu-miR-466c-5p
- mmu-miR-466f-3p
- mmu-miR-466h-5p
- mmu-miR-466j
- mmu-miR-466m-5p
- mmu-miR-466n-5p
- mmu-miR-466o-5p
- mmu-miR-466q
- mmu-miR-467f
- mmu-miR-511-3p
- mmu-miR-541-5p
- mmu-miR-669a-3-3p
- mmu-miR-669a-3p
- mmu-miR-669c-3p
- mmu-miR-669m-5p
- mmu-miR-669o-3p
- mmu-miR-686
- mmu-miR-7b-5p
- mmu-miR-9-5p
